# regulation of growth rate

Organism: Mus musculus
Source: Gene Ontology annotations
Aspect: biological process
Evidence codes: IMP mutant phenotype; ISO sequence orthology

Any process that modulates the rate of growth of all or part of an organism.

Genes annotated directly (3):
- Bnipl (BCL2/adenovirus E1B 19kD interacting protein like): involved in, ISO
- Wrn (Werner syndrome RecQ like helicase): acts upstream of or within, IMP PMID:12707040
- Parp1 (poly (ADP-ribose) polymerase family, member 1): acts upstream of or within, IMP PMID:12707040

Further genes annotated to more specific terms (5):
- Ghrl (ghrelin)
- Tmprss4 (transmembrane protease, serine 4)
- Armc10 (armadillo repeat containing 10)
- Ahr (aryl-hydrocarbon receptor)
- Rftn1 (raftlin lipid raft linker 1)

Identifier: GO:0040009
Parent terms: is a regulation of growth
Child terms with annotated genes: positive regulation of growth rate (4); negative regulation of growth rate (1)
